# CEBPG (CCAAT enhancer binding protein gamma)

Organism: Homo sapiens
Source: ChEA3 tissue library, hematopoietic
Content: genes co-expressed with the factor in samples of this tissue

Co-expressed genes (300):
ELK2BP, RP11-288H12.3, YOD1, LDHAP2, CTC-412M14.5, NID2, PSMC1P4, RABGEF1, RP11-572F4.1, AL355480.4, CRYBG2, RP11-106J23.1, PSMC1P9, RP11-360D2.2, RP11-712B9.6, HNRNPA1P28, BNIP3P39, TUBGCP2, LRR1, RP3-453I5.2, PDZD11, NSFP1, GABPB1, DDX39A, GPSM1,
ATP8A1, SPANXD, SPANXA1, SPANXA2, RP11-268I9.1, SPANXN1, GAK, RAB9AP1, RAB9AP3, NANOGP3, CCRL2, PAFAH1B1, RASGEF1A, SPANXB1, RP11-12J10.3, TCF7L2, ARSB, APBB3, MAF1, KTI12, CCT6P4, PNPLA7, RP11-274B21.3, TMEM121B, PSMC1P3,
RAG2, GTF2IRD1P1, AC019178.2, PPP3R1, PPIAP10, RP11-170L3.4, APPBP2, VDAC1P1, WDR33, PHIP, FBXO32, ALOX12B, AP3D1, RP11-545J16.1, TUBB4BP4, PLEKHF2, MBD5, HNRNPL, U2AF2, UQCRB, MTPN, HNRNPUL1, XRCC1, RP11-81H14.3, HDGF,
RP11-101E3.5, EIF4H, UHRF2, ZNF518A, HNRNPA3, TES, TPT1, CYTH3, RNF11, SCGB1D1, KLF13, HNRNPK, MTA2, RPL21P134, SSC5D, RP11-467L13.5, SNX25, BRD4, PPP1R2, EEF2, EIF4A1, TMCC1, RP11-33I11.3, ABHD15, RPL22,
PTBP1, RPL6, BMP5, ZNF726, SMARCA4, ATP2A2, CDKN1B, HNRNPM, HCFC1, YBX1, AC010900.2, RP11-456P18.2, WAC, NOP9, CCNI, YKT6, RAE1, KB-1562D12.3, RP11-546M4.1, STX6, SFPQ, ARL8B, DBN1, BAG6, XPOT,
ZNF777, ANAPC2, SERPINF1, CCDC71L, CALM3, TMEM123, DCAF15, CPZ, TRIM8, KHSRP, RAB30, RP3-510O8.3, SEC61A1, CTD-2021A8.2, FZR1, RP11-564D11.3, SLC49A4, HNRNPD, WBP1LP2, KLF16, SENP3, UPF1, ZNF598, RP5-908D6.1, HNRNPUL2,
RAB35, RP11-201K10.3, UBALD1, SLC1A5, SCAF4, ILF3, NEURL4, EIF4G1, RPS24, NUS1, WDR82, PPP6R1, SLC36A1, DLST, SHISA7, RP11-343C2.11, CRTAP, IGSF23, XPO7, GTF2I, RP11-548H18.2, RBM42, REPIN1, C1QTNF3-AMACR, RP11-15E18.5,
KIFC2, GSK3A, GANAB, NDOR1, APH1A, PDIA3, LRFN4, CIC, ERF, SCRIB, YWHAG, CLPTM1, ZBTB12, TOMM20, DYNLL2, PRPF19, MAZ, GTF3C3, MAP1LC3B, MEF2D, PRRC2A, CTD-2575K13.6, SAFB, RAB5C, HIRA,
MFN2, CCAR2, WDR5, ARF3, UBE2M, RAD23B, CNOT3, REXO1, GS1-124K5.12, SELENOT, RALY, TOLLIP, PITPNB, LMNB1, SLC7A1, PPP1R12C, TOPBP1, PPAN-P2RY11, ACTR2, CMPK1, ZNF768, ARHGDIA, SF3A2, ARHGEF2, RP11-686D22.2,
NUFIP2, SLC30A1, DAZAP1, DUSP5P1, CDC50A, CDKN2C, CSNK1G2, SH3BP5L, PCBP1, HNRNPUL2-BSCL2, MPZL1, HHATL, PLEKHM2, UBE2I, ATXN2L, CDC34, TET3, WASH5P, MBTD1, SNRNP70, ZNF750, INPPL1, RPL26, ISY1-RAB43, TMEM259,
MKNK2, CSDE1, SDF4, ATXN7L3, BRD2, CHTF8, ST13P16, KHNYN, ZBTB33, CLCN7, PABPC1, PICALM, LRRC59, EWSR1, PCK1, UBTF, EIF4G2, TRAF7, AP1S1, NELFB, KIF5B, CHPF2, CLASRP, ESRRA, FURIN,
GOLGA8N, PSMD3, EIF5A, HMGN1, SRRT, TSKS, RPS4Y2, ZFAND3, FAM168B, SRRM2, GNB1, PBX2, FUS, CCNA2, SURF4, UNC93B1, PLPPR3, KLHL11, AKT1, DUT, USP19, SPATA20, ATP1A1, ABHD17A, TELO2
